Relations of Homo sapiens LCE3B in curated interaction databases, through Pathway Commons

LCE3B interacts with ALPP (IntAct/BioGRID) [PMID 32296183]; CYP21A2 (IntAct/BioGRID) [PMID 32296183]; CYSRT1 (IntAct/BioGRID) [PMID 32296183]; KRTAP1-1 (IntAct/BioGRID) [PMID 32296183]; KRTAP1-3 (IntAct/BioGRID) [PMID 32296183]; KRTAP10-1 (BioGRID) [PMID 32296183]; KRTAP10-10 (IntAct/BioGRID) [PMID 32296183]; KRTAP10-11 (IntAct/BioGRID) [PMID 32296183]; KRTAP10-5 (IntAct/BioGRID) [PMID 32296183]; KRTAP10-6 (IntAct/BioGRID) [PMID 32296183]; KRTAP10-7 (IntAct/BioGRID) [PMID 32296183]; KRTAP10-8 (IntAct/BioGRID) [PMID 32296183]; KRTAP10-9 (IntAct/BioGRID) [PMID 32296183]; KRTAP4-11 (IntAct/BioGRID) [PMID 32296183]; KRTAP4-12 (IntAct/BioGRID) [PMID 32296183]; KRTAP4-2 (IntAct/BioGRID) [PMID 32296183]; KRTAP4-4 (IntAct/BioGRID) [PMID 32296183]; KRTAP4-5 (IntAct/BioGRID) [PMID 32296183]; KRTAP5-11 (IntAct/BioGRID) [PMID 32296183]; KRTAP5-2 (IntAct/BioGRID) [PMID 32296183]; KRTAP5-4 (IntAct/BioGRID) [PMID 32296183]; KRTAP5-6 (IntAct/BioGRID) [PMID 32296183]; KRTAP5-7 (IntAct/BioGRID) [PMID 32296183]; KRTAP5-9 (IntAct/BioGRID) [PMID 32296183]; KRTAP9-2 (IntAct/BioGRID) [PMID 32296183].
LCE3B interacts with KRTAP9-3 (IntAct/BioGRID) [PMID 32296183]; KRTAP9-8 (IntAct/BioGRID) [PMID 32296183]; LCE1B (IntAct/BioGRID) [PMID 32296183]; LCE1C (IntAct/BioGRID) [PMID 32296183]; LCE1D (IntAct/BioGRID) [PMID 32296183]; LCE1E (IntAct/BioGRID) [PMID 32296183]; LCE1F (IntAct/BioGRID) [PMID 32296183]; LCE2C (IntAct/BioGRID) [PMID 32296183]; LCE3A (IntAct/BioGRID) [PMID 32296183]; RGS17 (IntAct/BioGRID) [PMID 32296183]; RNF4 (IntAct/BioGRID) [PMID 32296183]; SMCP (IntAct/BioGRID) [PMID 32296183]; TGFB1 (IntAct/BioGRID) [PMID 32296183]; UBE2I (BioGRID) [PMID 32296183]; ZMYM5 (IntAct/BioGRID) [PMID 32296183].